Organism: Caenorhabditis elegans
Source: WormEnrichr library RNAi Phenotypes WormBase 2018
Set type: genes associated with a phenotype

Genes (14):
- pak-1 (Serine/threonine-protein kinase pak-1)
- mua-6 (Intermediate filament protein ifa-2)
- pax-3 (Paired box protein 3 homolog)
- sma-1 (Spectrin beta chain)
- crt-1 (Calreticulin)
- imp-2 (Intramembrane protease 2)
- ifa-3 (Intermediate filament protein ifa-3)
- ifb-1 (Intermediate filament protein ifb-1)
- eel-1 (HECT-type E3 ubiquitin transferase)
- pig-1 (Maternal embryonic leucine zipper kinase)
- egl-27 (Egg-laying defective protein 27;GATA-type domain-containing protein)
- math-33 (Ubiquitin carboxyl-terminal hydrolase 7)
- let-805 (Fibronectin type-III domain-containing protein;SHOCT domain-containing protein)
- unc-52 (Basement membrane proteoglycan;Basement membrane-specific heparan sulfate proteoglycan core protein;Ig-like domain-containing protein)

Gene set: muscle detached WBPhenotype:0000475
